Organism: Mus musculus
Source: miEAA, GO Annotations indirect mature

microRNAs (1):
mmu-miR-340-5p

microRNA set: glutamate catabolic process to 2-oxoglutarate (GO:0019551)
